Urban cutaneous leishmaniasis
Homo sapiens, Enrichr library DisGeNET

Set type: genes associated with a disease
Resource: https://www.disgenet.org

Genes (9):
- CCL2 (C-C motif chemokine ligand 2)
- CD1A (CD1a molecule)
- CXCL8 (C-X-C motif chemokine ligand 8)
- IFNG (interferon gamma)
- IL10 (interleukin 10)
- IL1B (interleukin 1 beta)
- IL4 (interleukin 4)
- MMP2 (matrix metallopeptidase 2)
- TNF (tumor necrosis factor)
